# Cul4-RING E3 ubiquitin ligase complex

Organism: Homo sapiens
Source: miEAA, miRPathDB GO Cellular component mature

microRNAs (9):
- hsa-miR-4700-5p
- hsa-miR-4735-3p
- hsa-miR-4667-5p
- hsa-miR-155-5p
- hsa-miR-3200-3p
- hsa-miR-18a-5p
- hsa-miR-563
- hsa-miR-380-5p
- hsa-miR-18b-5p
